age related macular degeneration 15
Danio rerio, Alliance of Genome Resources disease annotations

An age related macular degeneration conferred by variation in the C9 gene on chromosome 5p13.

Identifier: DOID:0110027
Synonyms: ARMD15
Parent terms: is a age related macular degeneration
Evidence codes: IEA electronic annotation

Associated genes (1):
- c9 (complement C9): implicated via orthology, IEA based on C9 (Hsa)
